Creb1 (cAMP responsive element binding protein 1)
Rattus norvegicus, TFLink, small- and large-scale evidence

Targets (3):
- Dbh (dopamine beta-hydroxylase)
- Fn1 (fibronectin 1)
- Plat (plasminogen activator, tissue type)
